Organism: Rattus norvegicus
Source: Alliance of Genome Resources disease annotations
Evidence codes: IEA electronic annotation

Associated genes (1):
- Gatad1 (GATA zinc finger domain containing 1): implicated via orthology, IEA based on GATAD1 (Hsa)

Disease: dilated cardiomyopathy 2B
A dilated cardiomyopathy that has material basis in mutation in the GATAD1 gene on chromosome 7q21.
Identifier: DOID:0110441
Synonyms: CMD2B
Parent terms: is a autosomal recessive disease; is a dilated cardiomyopathy
